homogentisate catabolic process
Aspergillus nidulans FGSC A4, Gene Ontology annotations

The chemical reactions and pathways resulting in the breakdown of homogentisate.

Identifier: GO:1902000
Synonyms: homogentisate breakdown; homogentisate catabolism; homogentisate degradation
Parent terms: is a phenol-containing compound catabolic process; is a benzene-containing compound metabolic process; is a monocarboxylic acid catabolic process
Aspect: biological process
Evidence codes: IBA biological aspect of ancestor

Genes annotated directly (3):
- ANIA_08108 (fumarylacetoacetate hydrolase family protein): involved in, IBA
- ANIA_01809 (uncharacterized protein): involved in, IBA
- fahA (protein fahA): involved in, IBA
